Transcription factor: PRDM14 (PR/SET domain 14)
Species: Homo sapiens
Database: ChEA3 tissue library, pancreas
Content: genes co-expressed with the factor in samples of this tissue

Co-expressed genes (300):
C1orf167, PLEKHD1, OR7D2, ZNF19, ADGRD2, RP11-111M22.2, CYP4F8, CCDC27, CYP1A2, PLA2G4D, CRYBB2P1, TMC2, FER1L5, KIF6, XKR5, CTCFL, STMND1, FBXW12, DYNAP, GTF2IP7, GRM6, AMD1P4, BSND, PDE6A, ANKLE1,
PRDM7, MSANTD1, SYNPO2L, CFAP74, CHRNB4, RP11-551L14.4, CCL16, CHRNA7, RP11-307A17.2, SLC4A5, WDR93, STRC, ACBD7, IDO2, LINC02898, MYO15A, HYKK, NXNL2, ZNF773, RYR3, KCNG4, HTRA4, SRARP, ACSM2B, FBXO24,
ACSM2A, FAM186A, OLA1P3, CA5A, AC004076.7, C2orf92, DNM1P46, TRIM73, KIR3DX1, RNFT2, RP11-74M13.4, PRSS40A, SHISAL2A, SPATA21, TIGD1, CCDC30, MPP4, NPAP1P2, CACNB4, RP5-1063M23.3, CATSPERG, LPO, TIMM23B, CNGB1, HAMP,
CFAP69, MOV10L1, KCNV1, CDC20B, RAX2, RD3, SAG, RPS6KL1, DNAAF4, MYCBPAP, RP5-1000K24.2, RGR, CCDC38, PPP5D1P, RP1L1, SPATA17, ACSBG1, RP11-617J18.1, SFXN2, TSSC2, NANOG, GJD4, ZBTB8B, GLIPR1L2, SLC1A6,
CASP16P, AC079753.4, HELB, SIGLEC8, RPL3L, IL12RB1, C4BPB, TEX35, AC017081.1, AC017081.3, STPG1, CDKL5, FAM47E, GNRHR2, LTO1, CSPG4P12, ZFR2, ASPA, KCTD19, TOGARAM2, SLC2A5, LDHAL6CP, ALOX12P2, AGBL1, OPRM1,
ACOT11, CFAP92, GOLGA2P11, WFDC1, HYDIN, PRMT8, ZNF665, EFCAB12, CFAP97D1, EFCAB5, ZNF200, RP11-492D6.3, AP4S1, ZNF788P, SEPTIN7P2, FAM221A, TSPAN10, FCAR, SIGLEC11, ZNF519, KCNE1, TSEN2, SPATA31A7, TTC16, ZNF675,
GOLGA6L22, IRGM, PCDHGA6, TRPV3, C12orf76, GYG2P1, RPS6KA5, PCDHA4, CPN2, TCF23, MTO1, MRPS17P1, RP11-455G16.1, SPATA31C1, SLC52A1, DRC8, MGAT4C, FAM9B, DRAXIN, CHP2, KLHL33, KLK2, ESR2, FRMD1, DELEC1,
KIAA2012, SLC24A4, WDPCP, GALR1, LECT2, PRORY, PRSS27, TPH2, AC005154.7, RDH16, NOS2P3, HERC2P4, DDHD1, CCDC122, MOBP, FYB2, FAM227A, REDIC1, SLC51A, CTD-2206N4.4, CORIN, SPATA6L, ADRA1A, LPAL2, LINC00680,
STK33, CRX, SPMIP8, TMEM78, KHDC1, PGBD2, INO80C, TTC34, CYP8B1, C4orf36, HINFP, AIRE, ZNF667, EFCAB6, RILPL2, ZNF8, RP11-646I6.3, VNN3P, SLC6A11, ZNF793, RP11-124L9.2, C2CD3, GSTM2, ASB3, ZNF891,
PTPRVP, RP11-169L17.3, GOSR1, ZNF382, GOLGA2P5, ENPP6, SHC4, SFTPB, RP11-333E13.4, ST8SIA5, SMG1P7, ATXN3, LGSN, IGFL4, ITPRID1, MCF2L2, TAF1L, CLN5, DZANK1, KCNB1, RP11-452D2.2, ZNF445, TMEM266, ISLR2, CHRM5,
UTS2B, NTRK3, OR11A1, MAS1, LILRB4, TEX9, ZC3H12D, POTEC, RP11-157L3.11, HLA-DQA1, C5AR2, ZC3H11D, C2orf81, SLC14A2, ABCG5, ACKR2, AL023806.1, PATE4, CLEC3A, ARHGAP28, SLC22A25, SCIN, WHAMMP3, KLRD1, MTRFR,
SLC27A5, SUCLG2P4, STARD9, SRRM4, ANKRD20A19P, CDH8, PCDHA9, IZUMO1, AKR1B15, FGD5P1, ARL17A, HTN1, CYP46A1, ICAM4, SIRPB1, NIBAN3, RP11-504P24.3, KYNU, MYLK3, ZNF556, CHST12, EPS15P1, ZNF716, TPM3P9, ATP5MGL
